Organism: Homo sapiens
Source: LncTarD

Negatively regulated targets (4):
- ACTA2 (actin alpha 2, smooth muscle): Renal fibrosis, fibrotic(+); PMID 30305452
- COL1A1 (collagen type I alpha 1 chain): Renal fibrosis, fibrotic(+); PMID 30305452
- SMAD3 (SMAD family member 3): Renal fibrosis, phosphorylation, fibrotic(+); PMID 30305452
- SNAI1 (snail family transcriptional repressor 1): Renal fibrosis, fibrotic(+); PMID 30305452

Regulator (lncRNA or gene): lnc-TSI (lncRNA TGF-beta/SMAD3 pathway interacting)
